Organism: Macaca mulatta
Source: Gene Ontology annotations
Aspect: biological process
Evidence codes: IEA electronic annotation

Genes annotated directly (2):
- HYOU1 (hypoxia up-regulated 1): involved in, IEA
- PRKN (parkin RBR E3 ubiquitin protein ligase): involved in, IEA

GO term: negative regulation of endoplasmic reticulum stress-induced neuron intrinsic apoptotic signaling pathway
Any process that stops, prevents or reduces the frequency, rate or extent of an endoplasmic reticulum stress-induced neuron intrinsic apoptotic signaling pathway.
Identifier: GO:1903382
Synonyms: down regulation of endoplasmic reticulum stress-induced neuron intrinsic apoptotic signaling pathway; down regulation of ER stress-induced neuron intrinsic apoptotic signaling pathway; down regulation of neuron intrinsic apoptotic signaling pathway in response to endoplasmic reticulum stress; down-regulation of endoplasmic reticulum stress-induced neuron intrinsic apoptotic signaling pathway; down-regulation of ER stress-induced neuron intrinsic apoptotic signaling pathway; down-regulation of neuron intrinsic apoptotic signaling pathway in response to endoplasmic reticulum stress
Parent terms: is a negative regulation of neuron apoptotic process; is a negative regulation of endoplasmic reticulum stress-induced intrinsic apoptotic signaling pathway; is a regulation of endoplasmic reticulum stress-induced neuron intrinsic apoptotic signaling pathway
Regulates: negatively regulates neuron intrinsic apoptotic signaling pathway in response to endoplasmic reticulum stress
